DEDD2 (Homo sapiens): relations recorded in curated interaction databases

DEDD2 interacts with ATG16L1 (IntAct/BioGRID) [PMID 23376921, 27273576]; CASP10 (BioGRID) [PMID 12527898]; CASP8 (BioGRID) [PMID 11965497, 12527898]; CCNF (BioGRID) [PMID 33729478]; CDCA7L (BioGRID) [PMID 25416956]; CDK6 (IntAct/BioGRID) [PMID 22094256]; CFLAR (BioGRID) [PMID 11741985, 11965497]; DCAF15 (BioGRID) [PMID 31452512]; DEDD (BioGRID) [PMID 11965497, 12527898]; FBXO38 (BioGRID) [PMID 30804394, 35813202]; FMR1 (IntAct) [PMID 31413325]; GTF3C3 (BioGRID) [PMID 11965497]; HNF4A (BIND) [PMID 14988562]; HNRNPAB (IntAct/BioGRID) [PMID 20211142]; NR2E3 (IntAct/BioGRID) [PMID 20211142]; RBFOX2 (IntAct/BioGRID) [PMID 20211142]; RHOXF2 (IntAct/BioGRID) [PMID 20211142].